# Marijuana Abuse

Organism: Homo sapiens
Source: Harmonizome dataset DisGeNET Gene-Disease Associations
Set type: disease
Association: gene-disease associations curated from genetic association studies
Measurement: genetic association by data aggregation from genome-wide association and other genetic association studies

Genes (149):
ABCA1 ABCB1 ACE ACKR3 ADRA1A ADRA2B AGRP AIF1 AKR1B1 AKT1 ALLC ANKFN1 ANKK1 APOL2 APP ARTN ATF7IP BAG3 BDNF BEST1 BFSP2 BRS3 CALM1 CALM2 CALM3
CAMK2B CAMKMT CASP3 CASP8 CASP9 CBR1 CCL2 CD38 CDK15 CDK16 CFTR CHAT CHRM3 CHRM5 CHRNA7 CILK1 CNR1 CNR2 COMT CRP CRYGD CTRL CXCL10 CXCL8 CXCR6
CYP1A2 CYP2A6 CYP2B6 CYP2C9 DBH DCX DISC1 DMD DNASE1L3 DRD2 DRD4 EBPL EDNRA EGFR ELK3 EP300 ERG ESR1 FAAH FCGR3A FCGR3B FDFT1 FLVCR1 GAL GCC1
GLUL GPR42 HCRT HES1 HES5 HPRT1 HTR1A HTR2B IFT122 IL10 IL1B INSRR JTB KRIT1 LEP LOC101060233 LPAR2 MAOA MAP3K14 MAP3K8 MAPK14 NCAM1 NOC2L NPS NR1I2
NRG1 NTS OPN1MW OPN1MW2 PAEP PANK2 PBK PCSK9 PDYN PENK PER1 POR PPFIA2 PPP5C PPT1 PRKACG PRL PROC PTGS2 PTPA RGS17 RGS20 SCARB1 SGCG SLC17A6
SLC6A3 SLC6A4 SMIM10L2A SMIM10L2B SSTR4 STMN1 SULT1E1 SYNM TAC1 TGFB1 TLK1 TLR1 TLR6 TNF TP53 TRIB3 TSPO UBE2Z USE1 WAS WASF1 WASF2 WASF3 XYLT2

Link: https://www.disgenet.org/browser/0/1/0/C0024809
